GO term: RNA polymerase II CTD heptapeptide repeat S2 phosphatase activity
Species: Gallus gallus
Database: Gene Ontology annotations
Description: Catalysis of the reaction: RNA polymerase II large subunit CTD heptapeptide repeat--phospho-L-serine (consensus YSPTSPS)(position 2) + H2O = RNA polymerase II large subunit + phosphate.
Identifier: GO:0180006
Synonyms: RNA polymerase II C-terminal domain S2 phosphatase activity
Parent terms: is a RNA polymerase II CTD heptapeptide repeat phosphatase activity
Aspect: molecular function
Evidence codes: IEA electronic annotation; ISS sequence or structural similarity

Genes annotated directly (2):
- PPP2CA (protein phosphatase 2 catalytic subunit alpha): enables, IEA
- PPP2CB (protein phosphatase 2 catalytic subunit beta): enables, ISS
